microRNA set: Breast cancer pathway
Species: Homo sapiens
Database: miEAA, miRPathDB WikiPathways mature

microRNAs (167):
hsa-miR-1294, hsa-miR-5692b, hsa-miR-3157-5p, hsa-miR-155-3p, hsa-miR-196b-3p, hsa-miR-378a-3p, hsa-miR-518c-3p, hsa-miR-7157-5p, hsa-miR-29c-3p, hsa-miR-490-5p, hsa-miR-106a-5p, hsa-miR-152-3p, hsa-miR-148a-3p, hsa-miR-29b-3p, hsa-miR-4643, hsa-miR-486-5p, hsa-miR-185-5p, hsa-miR-223-3p, hsa-miR-140-5p, hsa-miR-6874-5p, hsa-miR-889-5p, hsa-miR-133b, hsa-miR-95-3p, hsa-miR-10b-5p, hsa-miR-892b,
hsa-miR-6824-3p, hsa-miR-5692c, hsa-miR-34a-3p, hsa-miR-491-5p, hsa-miR-4689, hsa-miR-6826-5p, hsa-miR-3671, hsa-miR-491-3p, hsa-miR-34c-5p, hsa-miR-5572, hsa-miR-7159-5p, hsa-miR-451a, hsa-miR-129-2-3p, hsa-miR-503-5p, hsa-miR-216b-5p, hsa-miR-26a-1-3p, hsa-miR-212-3p, hsa-miR-203a-5p, hsa-miR-199a-5p, hsa-miR-585-3p, hsa-miR-6765-5p, hsa-miR-34a-5p, hsa-miR-374b-5p, hsa-miR-206, hsa-miR-494-3p,
hsa-miR-296-5p, hsa-miR-132-3p, hsa-miR-200b-3p, hsa-miR-492, hsa-miR-6740-5p, hsa-miR-7706, hsa-miR-16-5p, hsa-miR-449a, hsa-miR-30a-5p, hsa-miR-3144-3p, hsa-miR-196b-5p, hsa-miR-130a-3p, hsa-miR-2110, hsa-miR-2861, hsa-miR-4310, hsa-miR-125b-1-3p, hsa-miR-376c-3p, hsa-miR-21-5p, hsa-miR-5092, hsa-miR-6512-5p, hsa-miR-203a-3p, hsa-miR-101-3p, hsa-miR-410-3p, hsa-miR-448, hsa-miR-141-3p,
hsa-miR-96-5p, hsa-miR-151a-5p, hsa-miR-7-5p, hsa-miR-4291, hsa-miR-326, hsa-miR-150-3p, hsa-miR-19a-3p, hsa-miR-195-5p, hsa-miR-1199-3p, hsa-let-7g-5p, hsa-miR-224-5p, hsa-miR-708-5p, hsa-miR-30a-3p, hsa-miR-9-3p, hsa-miR-607, hsa-let-7a-5p, hsa-miR-424-5p, hsa-miR-433-3p, hsa-miR-663a, hsa-miR-15a-5p, hsa-miR-199a-3p, hsa-miR-193a-3p, hsa-miR-26a-5p, hsa-miR-425-5p, hsa-miR-6764-3p,
hsa-miR-214-3p, hsa-miR-302a-3p, hsa-let-7c-5p, hsa-miR-6762-3p, hsa-miR-99b-3p, hsa-miR-92a-1-5p, hsa-miR-128-3p, hsa-miR-184, hsa-miR-20b-5p, hsa-miR-4633-3p, hsa-miR-4804-3p, hsa-miR-125a-5p, hsa-miR-7855-5p, hsa-miR-3188, hsa-miR-487b-3p, hsa-miR-145-5p, hsa-miR-28-5p, hsa-miR-139-5p, hsa-miR-126-3p, hsa-miR-365a-3p, hsa-miR-452-5p, hsa-miR-221-3p, hsa-miR-4632-3p, hsa-miR-572, hsa-miR-143-3p,
hsa-miR-4691-3p, hsa-miR-34b-5p, hsa-miR-4680-3p, hsa-miR-103a-3p, hsa-miR-875-5p, hsa-miR-98-5p, hsa-miR-181a-5p, hsa-miR-29a-3p, hsa-miR-3619-3p, hsa-miR-4641, hsa-miR-155-5p, hsa-miR-3648, hsa-miR-135a-5p, hsa-miR-429, hsa-miR-659-5p, hsa-miR-7109-3p, hsa-miR-543, hsa-miR-27a-3p, hsa-miR-497-5p, hsa-miR-744-5p, hsa-miR-1-5p, hsa-miR-202-3p, hsa-miR-27a-5p, hsa-miR-200c-3p, hsa-miR-148b-3p,
hsa-miR-6838-5p, hsa-miR-4261, hsa-miR-146a-5p, hsa-miR-105-5p, hsa-miR-193a-5p, hsa-miR-23b-3p, hsa-miR-15b-5p, hsa-miR-200a-3p, hsa-miR-22-3p, hsa-miR-99b-5p, hsa-miR-181b-5p, hsa-miR-133a-3p, hsa-miR-8083, hsa-miR-125b-5p, hsa-miR-34c-3p, hsa-miR-6500-5p, hsa-miR-891b
